# negative regulation of odontogenesis

Organism: Mus musculus
Source: Gene Ontology annotations
Aspect: biological process
Evidence codes: IMP mutant phenotype

Any process that stops, prevents, or reduces the frequency, rate or extent of the formation and development of a tooth or teeth.

Genes annotated directly (1):
- Apc (APC, WNT signaling pathway regulator): acts upstream of or within, IMP (negatively regulates odontogenesis) PMID:17002498

Further genes annotated to more specific terms (2):
- Tnfrsf11b (tumor necrosis factor receptor superfamily, member 11b (osteoprotegerin))
- Rspo2 (R-spondin 2)

Identifier: GO:0042483
Synonyms: down regulation of odontogenesis; down-regulation of odontogenesis; downregulation of odontogenesis; negative regulation of tooth development
Parent terms: is a regulation of odontogenesis; is a negative regulation of animal organ morphogenesis
Regulates: negatively regulates odontogenesis
Child terms with annotated genes: negative regulation of odontogenesis of dentin-containing tooth (2)
